microRNA set: GCACUGA
Species: Mus musculus
Database: miEAA, miRBase Seed family mature

microRNAs (1):
- mmu-miR-713
